GO term: filopodium membrane
Species: Mus musculus
Database: Gene Ontology annotations
Description: The portion of the plasma membrane surrounding a filopodium.
Identifier: GO:0031527
Parent terms: is a cell projection membrane; part of filopodium
Aspect: cellular component
Evidence codes: IDA direct assay; IEA electronic annotation; ISO sequence orthology; ISS sequence or structural similarity

Genes annotated directly (12):
- Akap5 (A kinase anchor protein 5): located in, ISO
- Antxr1 (anthrax toxin receptor 1): located in, ISS; IEA; ISO
- Cnp (2',3'-cyclic nucleotide 3' phosphodiesterase): is active in, ISO
- Fzd9 (frizzled class receptor 9): located in, IDA PMID:10198163
- Itga3 (integrin alpha 3): located in, ISS; IEA; ISO
- Msn (moesin): located in, ISO
- Myo10 (myosin X): located in, IEA
- Ninj1 (ninjurin 1): part of, IDA PMID:24917672
- Pdpn (podoplanin): located in, ISS; IEA; ISO
- Syne2 (spectrin repeat containing, nuclear envelope 2): located in, ISO
- Ttyh1 (tweety family member 1): located in, IDA PMID:17116230
- Vasp (vasodilator-stimulated phosphoprotein): located in, IEA

Genes annotated directly: located in, IEA; ISO (8):
Arf6, Dmd, Gap43, Itgav, Itgb3, Palm, Tbc1d10c, Utrn
